pentose phosphate pathway
Homo sapiens, Rat Genome Database Pathway Ontology annotations

Those metabolic reactions involved in the generation of reducing equivalents and five carbon (pentose) sugars. The oxidative phase is irreversible; the non-oxidative is reversible.

Identifier: PW:0000045
Parent terms: is a glucose metabolic pathway
Child terms with annotated genes: pentose phosphate pathway - oxidative phase (3); pentose phosphate pathway - non-oxidative phase (4)
Evidence codes: EXP inferred from experiment; IEA electronic annotation; ISO sequence orthology

Genes annotated directly (6):
- G6PD (glucose-6-phosphate dehydrogenase): EXP from SMPDB; IEA from KEGG; ISO PMID:2843500
- PGD (phosphogluconate dehydrogenase): EXP from SMPDB; IEA from KEGG; ISO PMID:2843500
- RPE (ribulose-5-phosphate-3-epimerase): EXP from SMPDB; IEA from KEGG; ISO PMID:2843500
- RPIA (ribose 5-phosphate isomerase A): EXP from SMPDB; IEA from KEGG; ISO PMID:2843500
- TALDO1 (transaldolase 1): EXP from SMPDB; IEA from KEGG; ISO PMID:2843500
- TKT (transketolase): EXP from SMPDB; IEA from KEGG; ISO PMID:2843500

Genes annotated directly: EXP from SMPDB; IEA from KEGG (9):
ALDOA, DERA, FBP1, GPI, PFKL, PGLS, PGM1, PRPS1L1, RBKS

Genes annotated directly: IEA from KEGG (12):
ALDOB, ALDOC, FBP2, H6PD, PFKM, PFKP, PGM2, PRPS1, PRPS2, RGN, TKTL1, TKTL2
